GO term: L-aspartate dehydrogenase [NAD(P)+] activity
Species: Xenopus laevis
Database: Gene Ontology annotations
Description: Catalysis of the reaction: Catalysis of the reaction: L-aspartate + NAD(P)+ + H2O = oxaloacetate + NH4+ + NADPH + H+.
Identifier: GO:0033735
Parent terms: is a amino-acid dehydrogenase [NAD(P)+] activity
Aspect: molecular function
Evidence codes: IEA electronic annotation

Genes annotated directly (1):
- aspdh.S (aspartate dehydrogenase domain containing S homeolog): enables, IEA
